# Sox11 (SRY (sex determining region Y)-box 11)

Organism: Mus musculus
Source: TransmiR v3, ChIP-seq

Level 1: binding at a predicted promoter (62):
mmu-mir-30e, mmu-mir-196a-1, mmu-mir-7089, mmu-mir-1934, mmu-mir-7026, mmu-mir-7681, mmu-mir-1946b, mmu-mir-7a-1, mmu-mir-200c, mmu-mir-6993, mmu-mir-7006, mmu-mir-6537, mmu-mir-7070, mmu-mir-6919, mmu-mir-125b-1, mmu-mir-7061, mmu-mir-3089, mmu-mir-7004, mmu-mir-711, mmu-let-7i, mmu-mir-5621, mmu-mir-7237, mmu-mir-6991, mmu-mir-6236, mmu-mir-705,
mmu-mir-146b, mmu-mir-30a, mmu-mir-5623, mmu-mir-6909, mmu-mir-107, mmu-mir-5106, mmu-mir-30c-1, mmu-mir-378a, mmu-mir-695, mmu-mir-6918, mmu-mir-6987, mmu-mir-7039, mmu-mir-135b, mmu-mir-6940, mmu-mir-203b, mmu-mir-3075, mmu-mir-207, mmu-mir-141, mmu-mir-6920, mmu-mir-5046, mmu-mir-5620, mmu-mir-3064, mmu-mir-101c, mmu-mir-12201, mmu-mir-5101,
mmu-mir-12185, mmu-mir-6956, mmu-mir-6988, mmu-mir-1893, mmu-mir-6935, mmu-mir-6374, mmu-mir-103-2, mmu-mir-5098, mmu-mir-7657, mmu-mir-342, mmu-mir-6997, mmu-mir-6899

Level 2: binding at a promoter supported by high-throughput data (66):
mmu-let-7e, mmu-mir-93, mmu-mir-6958, mmu-mir-7578, mmu-mir-130a, mmu-mir-301a, mmu-mir-1306, mmu-mir-1190, mmu-mir-6998, mmu-mir-5618, mmu-mir-345, mmu-mir-331, mmu-mir-6951, mmu-mir-6405, mmu-mir-7674, mmu-mir-21a, mmu-mir-28a, mmu-mir-3102, mmu-mir-6345, mmu-mir-702, mmu-mir-203, mmu-let-7g, mmu-mir-7651, mmu-let-7b, mmu-mir-3473g,
mmu-mir-7116, mmu-mir-5622, mmu-mir-7118, mmu-let-7c-2, mmu-mir-7672, mmu-mir-8097, mmu-mir-5121, mmu-mir-6931, mmu-mir-96, mmu-mir-1950, mmu-mir-697, mmu-mir-3097, mmu-mir-7021, mmu-mir-350, mmu-mir-1191a, mmu-mir-100, mmu-mir-106b, mmu-mir-99b, mmu-mir-3569, mmu-mir-182, mmu-mir-7219, mmu-mir-7036a, mmu-mir-1291, mmu-mir-7238, mmu-mir-7024,
mmu-mir-5114, mmu-mir-704, mmu-mir-3091, mmu-mir-3618, mmu-mir-125a, mmu-mir-7016, mmu-mir-3098, mmu-mir-7034, mmu-mir-7665, mmu-mir-7655, mmu-mir-25, mmu-mir-103-1, mmu-mir-6902, mmu-mir-183, mmu-mir-7041, mmu-let-7a-2
